Organism: Saccharomyces cerevisiae S288C
Source: Alliance of Genome Resources disease annotations
Evidence codes: IEA electronic annotation

Associated genes (1):
- TPM1 (tropomyosin TPM1): implicated via orthology, IEA based on TPM1 (Hsa), Tpm1 (Mmu)

Disease: dilated cardiomyopathy 1Y
A dilated cardiomyopathy that has material basis in mutation in the TPM1 gene on chromosome 15q22.1.
Identifier: DOID:0110457
Synonyms: CMD1Y
Parent terms: is a autosomal dominant disease; is a dilated cardiomyopathy
